Relations of Homo sapiens SDHD in MSigDB transcription factor motif sets, through Pathway Commons

SDHD has its expression controlled by ELK1; ESRRA; FOXL1; GABPB1; SF1.